Organism: Homo sapiens
Source: miEAA, miRWalk GO mature

microRNAs (13):
hsa-miR-1-3p, hsa-miR-103a-3p, hsa-miR-125a-5p, hsa-miR-125b-5p, hsa-miR-200b-3p, hsa-miR-205-5p, hsa-miR-22-3p, hsa-miR-24-3p, hsa-miR-26b-5p, hsa-miR-335-5p, hsa-miR-346, hsa-miR-34a-5p, hsa-miR-590-3p

microRNA set: GO0003197 endocardial cushion development
